BILIRUBIN, SERUM LEVEL OF, QUANTITATIVE TRAIT LOCUS 1
Homo sapiens, DisGeNET, all sources

UMLS: C1866173
Class: Finding

Score 0.1 to 0.3 (9):
- UGT1A10 (UDP glucuronosyltransferase family 1 member A10)
- UGT1A8 (UDP glucuronosyltransferase family 1 member A8)
- UGT1A7 (UDP glucuronosyltransferase family 1 member A7)
- UGT1A6 (UDP glucuronosyltransferase family 1 member A6)
- UGT1A5 (UDP glucuronosyltransferase family 1 member A5)
- UGT1A9 (UDP glucuronosyltransferase family 1 member A9)
- UGT1A4 (UDP glucuronosyltransferase family 1 member A4)
- UGT1A1 (UDP glucuronosyltransferase family 1 member A1)
- UGT1A3 (UDP glucuronosyltransferase family 1 member A3)
